GO term: 1-alkyl-2-acetylglycerophosphocholine esterase activity
Species: Bos taurus
Database: Gene Ontology annotations
Description: Catalysis of the reaction: a 1-O-alkyl-2-acetyl-sn-glycero-3-phosphocholine + H2O = 1-O-alkyl-sn-glycero-3-phosphocholine + acetate + H+.
Identifier: GO:0003847
Synonyms: 1-alkyl-2-acetyl-sn-glycero-3-phosphocholine acetohydrolase activity; 2-acetyl-1-alkylglycerophosphocholine esterase activity
Parent terms: is a carboxylic ester hydrolase activity
Aspect: molecular function
Evidence codes: EXP inferred from experiment; IBA biological aspect of ancestor; IDA direct assay; IEA electronic annotation; ISS sequence or structural similarity

Genes annotated directly (6):
- PAFAH1B3 (platelet activating factor acetylhydrolase 1b catalytic subunit 3): enables, IDA PMID:10542206; IEA; IBA
- ASPG (asparaginase): enables, IEA
- ABHD3 (abhydrolase domain containing 3, phospholipase): enables, IEA
- PAFAH2 (platelet activating factor acetylhydrolase 2): enables, IDA PMID:7673213; EXP PMID:8955149; EXP PMID:9405438; IEA; 1 more
- PAFAH1B2 (platelet activating factor acetylhydrolase 1b catalytic subunit 2): enables, IDA PMID:10542206; IEA; IBA
- PLA2G7 (phospholipase A2 group VII): enables, IEA; ISS; IBA
